# GO0032008 positive regulation of tor signaling cascade

Organism: Homo sapiens
Source: miEAA, miRWalk GO mature

microRNAs (40):
- hsa-let-7c-5p
- hsa-let-7e-5p
- hsa-miR-1-3p
- hsa-miR-100-5p
- hsa-miR-10a-5p
- hsa-miR-124-3p
- hsa-miR-128-3p
- hsa-miR-138-5p
- hsa-miR-155-5p
- hsa-miR-16-5p
- hsa-miR-18a-3p
- hsa-miR-18a-5p
- hsa-miR-192-5p
- hsa-miR-20a-5p
- hsa-miR-21-5p
- hsa-miR-215-5p
- hsa-miR-218-5p
- hsa-miR-221-3p
- hsa-miR-23b-3p
- hsa-miR-24-3p
- hsa-miR-26b-5p
- hsa-miR-27a-3p
- hsa-miR-27b-3p
- hsa-miR-29a-3p
- hsa-miR-30b-5p
- hsa-miR-31-3p
- hsa-miR-320b
- hsa-miR-331-3p
- hsa-miR-335-5p
- hsa-miR-34a-5p
- hsa-miR-375-3p
- hsa-miR-424-5p
- hsa-miR-4326
- hsa-miR-484
- hsa-miR-501-5p
- hsa-miR-615-3p
- hsa-miR-744-5p
- hsa-miR-766-3p
- hsa-miR-92a-3p
- hsa-miR-99a-5p
